# vesicoureteral reflux

Organism: Mus musculus
Source: Rat Genome Database disease ontology annotations
Evidence codes: IAGP association of genotype and phenotype; ISO sequence orthology

A ureteral disease characterized by backward flow of urine from the urinary bladder into the ureter.

Genes annotated directly (43):
- Hecw2 (HECT, C2 and WW domain containing E3 ubiquitin protein ligase 2): ISO from ClinVar PMID:23545411
- Agtr2 (angiotensin II receptor, type 2): ISO PMID:11819209; ISO PMID:15470205
- Kat6b (K(lysine) acetyltransferase 6B): ISO from ClinVar PMID:25741868
- Pkhd1 (polycystic kidney and hepatic disease 1): ISO from ClinVar PMID:25741868
- Six5 (sine oculis-related homeobox 5): ISO from ClinVar PMID:27657687
- Ar (androgen receptor): ISO from ClinVar PMID:20305676
- Haao (3-hydroxyanthranilate 3,4-dioxygenase): ISO from ClinVar PMID:25741868
- Tnxb (tenascin XB): ISO from CTD; ISO from ClinVar
- Shank2 (SH3 and multiple ankyrin repeat domains 2): ISO from ClinVar PMID:25741868
- Pigq (phosphatidylinositol glycan anchor biosynthesis, class Q): ISO from ClinVar PMID:16199547
- Ski (ski proto-oncogene): ISO from ClinVar PMID:28492532
- Abcb11 (ATP-binding cassette, sub-family B member 11): ISO from ClinVar PMID:10579978
- Cdkl5 (cyclin dependent kinase like 5): ISO from ClinVar PMID:25741868
- Notch2 (notch 2): ISO from ClinVar PMID:21378985
- Pgm1 (phosphoglucomutase 1): ISO from ClinVar PMID:19625727
- Huwe1 (HECT, UBA and WWE domain containing 1): ISO from ClinVar PMID:25741868
- Agtr1a (angiotensin II receptor, type 1a): ISO PMID:11819209
- Med13l (mediator complex subunit 13-like): ISO from ClinVar PMID:25741868
- Ugp2 (UDP-glucose pyrophosphorylase 2): ISO from ClinVar PMID:25741868
- Hoxa11 (homeobox A11): ISO from ClinVar PMID:35253374
- Col4a1 (collagen, type IV, alpha 1): ISO from ClinVar PMID:17078022
- Kansl1 (KAT8 regulatory NSL complex subunit 1): ISO from ClinVar PMID:25741868
- Csf1 (colony stimulating factor 1 (macrophage)): ISO PMID:12110011
- Acadm (acyl-Coenzyme A dehydrogenase, medium chain): ISO from ClinVar PMID:11346377
- Mbtps2 (membrane-bound transcription factor peptidase, site 2): ISO from ClinVar PMID:25741868
- Pitx2 (paired-like homeodomain transcription factor 2): ISO from ClinVar PMID:28492532
- Gabrg2 (gamma-aminobutyric acid type A receptor, subunit gamma 2): ISO from ClinVar PMID:25741868
- Flna (filamin, alpha): ISO from ClinVar PMID:25741868
- Upk3a (uroplakin 3A): IAGP from MouseDO
- Lama1 (laminin, alpha 1): ISO from ClinVar PMID:28492532
- Arid1b (AT-rich interaction domain 1B): ISO from ClinVar PMID:22426309
- Pign (phosphatidylinositol glycan anchor biosynthesis, class N): ISO from ClinVar PMID:25741868
- Havcr1 (hepatitis A virus cellular receptor 1): ISO PMID:23200959
- Ifng (interferon gamma): ISO PMID:22906585
- Smc3 (structural maintenance of chromosomes 3): ISO from ClinVar PMID:25741868
- Chd7 (chromodomain helicase DNA binding protein 7): ISO from ClinVar PMID:16400610
- Asxl3 (ASXL transcriptional regulator 3): ISO from ClinVar PMID:25741868
- Cited2 (Cbp/p300-interacting transactivator, with Glu/Asp-rich carboxy-terminal domain, 2): ISO from ClinVar PMID:25741868
- Sox17 (SRY (sex determining region Y)-box 17): ISO from CTD; ISO from ClinVar PMID:25741868
- Eya1 (EYA transcriptional coactivator and phosphatase 1): ISO from ClinVar PMID:16813606
- Sall1 (spalt like transcription factor 1): ISO from ClinVar PMID:28492532
- Ddx3x (DEAD box helicase 3, X-linked): ISO from ClinVar PMID:27159028
- Igf1r (insulin-like growth factor I receptor): ISO PMID:14760498

Genes annotated directly: ISO from ClinVar (12):
L1cam Deaf1 Eftud2 Kmt5b Kmt2a Msto1 Cfi Pura Ep300 Erf Notch1 Ebf3

Shown not to apply (1):
- Agtr2 : no association, ISO PMID:12187255

Further genes annotated to more specific terms (47):
Actg1, Bmp4, Bmp7, Cdon, Celsr3, Chrna3, Dchs1, Dnhd1, Dstyk, Fat4, Frem1, Gata3, Gdf6, Greb1l, Hspa1b, Igdcc4, Lifr, Man2b1, Mks1, Mmp9, Nek8, Nrip1, Pax2, Pkd1, Pkd2,
Retreg1, Rnf135, Robo2, Scaf4, Setd2, Slc6a8, Slit2, Sptbn4, Srgap1, Tbc1d1, Tbl1x, Tbx18, Tbx5, Tbx6, Tfap2a, Timp1, Tmem67, Trps1, Tshz3, Vdr, Zmym2, Zng1

Identifier: DOID:9620
Synonyms: vesico-ureteral reflux; vesicoureteral reflux 1; VUR; VUR1
Parent terms: is a ureteral disease; is a bladder disease
Child terms with annotated genes: congenital anomalies of the kidney and urinary tract (52); Vesicoureteral Reflux 8 (1); Vesicoureteral Reflux 2 (1); Vesicoureteral Reflux 5 (1); Vesicoureteral Reflux 3 (1)
